rhizomelic chondrodysplasia punctata type 3
Xenopus tropicalis, Alliance of Genome Resources disease annotations

A rhizomelic chondrodysplasia punctata that has material basis in autosomal recessive inheritance of homozygous or compound heterozygous mutation in the AGPS gene on chromosome 2q31.2.

Identifier: DOID:0110853
Synonyms: AGPS deficiency; AGPS-RELATED CONDITION; alkyldihydroxyacetonephosphate synthase deficiency; alkylglycerone-phosphate synthase deficiency; RCDP3
Parent terms: is a rhizomelic chondrodysplasia punctata
Evidence codes: IEA electronic annotation

Associated genes (1):
- agps (alkylglycerone phosphate synthase): implicated via orthology, IEA based on AGPS (Hsa), Agps (Mmu)
